SAPHO syndrome
Homo sapiens, Enrichr library Jensen DISEASES

Set type: genes associated with a disease
Resource: http://diseases.jensenlab.org/

Genes (9):
- CST1 (cystatin SN)
- IL1RN (interleukin 1 receptor antagonist)
- KIF21B (kinesin family member 21B)
- LPIN2 (lipin 2)
- MRAP (melanocortin 2 receptor accessory protein)
- PSTPIP1 (proline-serine-threonine phosphatase interacting protein 1)
- PSTPIP2 (proline-serine-threonine phosphatase interacting protein 2)
- TNF (tumor necrosis factor)
- TNFRSF1B (TNF receptor superfamily member 1B)
